Respiratory failure
Homo sapiens, Enrichr library Jensen DISEASES

Set type: genes associated with a disease
Resource: http://diseases.jensenlab.org/

Genes (30):
- ACO2 (aconitase 2)
- A1BG (alpha-1-B glycoprotein)
- CRP (C-reactive protein)
- ABCA3 (ATP binding cassette subfamily A member 3)
- SLC22A4 (solute carrier family 22 member 4)
- SFTPD (surfactant protein D)
- KANTR (KANTR integral membrane protein)
- IL6 (interleukin 6)
- MTM1 (myotubularin 1)
- SFTPB (surfactant protein B)
- KIF17 (kinesin family member 17)
- PIK3C2A (phosphatidylinositol-4-phosphate 3-kinase catalytic subunit type 2 alpha)
- KLK15 (kallikrein related peptidase 15)
- MUC5B (mucin 5B, oligomeric mucus/gel-forming)
- CD4 (CD4 molecule)
- XK (X-linked Kx blood group antigen, Kell and VPS13A binding protein)
- AQP5 (aquaporin 5)
- MLX (MAX dimerization protein MLX)
- WBP2NL (WBP2 N-terminal like)
- SFTPA2 (surfactant protein A2)
- F3 (coagulation factor III, tissue factor)
- TTN (titin)
- PPCS (phosphopantothenoylcysteine synthetase)
- RDH11 (retinol dehydrogenase 11)
- KNG1 (kininogen 1)
- NEXN (nexilin F-actin binding protein)
- IGHMBP2 (immunoglobulin mu DNA binding protein 2)
- SELENON (selenoprotein N)
- CD40LG (CD40 ligand)
- IL10 (interleukin 10)
